# collagen-activated tyrosine kinase receptor signaling pathway

Organism: Bos taurus
Source: Gene Ontology annotations
Aspect: biological process
Evidence codes: IBA biological aspect of ancestor; IEA electronic annotation

The series of molecular signals initiated by collagen binding to its receptor on the surface of a target cell where the receptor possesses tyrosine kinase activity, and ending with the regulation of a downstream cellular process, e.g. transcription.

Genes annotated directly (3):
- DDR1 (discoidin domain receptor tyrosine kinase 1): involved in, IEA
- DDR2 (discoidin domain receptor tyrosine kinase 2): involved in, IEA
- UBASH3B (ubiquitin associated and SH3 domain containing B): involved in, IBA

Identifier: GO:0038063
Synonyms: collagen-activated RTK signaling pathway; collagen-activated tyrosine kinase receptor signalling pathway
Parent terms: is a cell surface receptor protein tyrosine kinase signaling pathway; is a collagen-activated signaling pathway
